Relations of Homo sapiens TSPAN3 in curated interaction databases, through Pathway Commons

TSPAN3 interacts with ABCG8 (IntAct/BioGRID) [PMID 28514442, 33961781]; ACVR1B (BioGRID) [PMID 26186194]; ADGRG5 (IntAct/BioGRID) [PMID 28514442, 33961781]; ADIPOR1 (IntAct/BioGRID) [PMID 28514442]; AGPAT3 (BioGRID) [PMID 26186194]; ARL17A (BioGRID) [PMID 26186194, 33961781]; ARL17B (BioGRID) [PMID 26186194, 33961781]; ATP13A3 (BioGRID) [PMID 33961781]; AUP1 (BioGRID) [PMID 33961781]; BNIP1 (BioGRID) [PMID 33961781]; BRICD5 (BioGRID) [PMID 33961781]; BSCL2 (BioGRID) [PMID 33961781]; C5AR1 (BioGRID) [PMID 33961781]; CACNG6 (BioGRID) [PMID 33961781]; CC2D1A (IntAct/BioGRID) [PMID 26186194, 28514442, 33961781]; CCR6 (BioGRID) [PMID 33961781]; CD320 (IntAct/BioGRID) [PMID 26186194, 28514442, 33961781]; CD63 (BioGRID) [PMID 26186194]; CDC6 (IntAct/BioGRID) [PMID 26186194, 28514442, 33961781]; CLDN11 (HPRD) [PMID 11309411]; CLEC2B (BioGRID) [PMID 33961781]; CLGN (BioGRID) [PMID 33961781]; CSNK1G3 (BioGRID) [PMID 26186194]; DAGLB (BioGRID) [PMID 33961781]; DRD2 (IntAct/BioGRID) [PMID 28298427].
TSPAN3 interacts with EFNB2 (IntAct/BioGRID) [PMID 28514442, 33961781]; EMC7 (BioGRID) [PMID 33961781]; ENTREP3 (IntAct/BioGRID) [PMID 26186194, 28514442]; EPHA4 (IntAct/BioGRID) [PMID 26186194, 28514442, 33961781]; EPHA5 (IntAct/BioGRID) [PMID 26186194, 28514442, 33961781]; EWSR1 (IntAct/BioGRID/HPRD) [PMID 16189514]; F2RL1 (BioGRID) [PMID 33961781]; FGFR1 (IntAct/BioGRID) [PMID 26186194, 28514442, 33961781]; FGFR2 (IntAct/BioGRID) [PMID 26186194, 28514442, 33961781]; FIBCD1 (BioGRID) [PMID 33961781]; GABARAP (IntAct/BioGRID) [PMID 26186194, 28514442]; GOLGA7 (IntAct/BioGRID) [PMID 26186194, 28514442, 33961781]; GPM6A (IntAct/BioGRID) [PMID 28514442]; GPR141 (IntAct/BioGRID) [PMID 28514442, 33961781]; GPR17 (BioGRID) [PMID 33961781]; GPR21 (IntAct/BioGRID) [PMID 28514442, 33961781]; GPRC5D (BioGRID) [PMID 33961781]; IFNGR1 (BioGRID) [PMID 26186194]; ITGB1 (HPRD) [PMID 11309411]; KDSR (BioGRID) [PMID 26186194, 33961781]; KRTCAP3 (BioGRID) [PMID 33961781]; LGALS3 (BioGRID) [PMID 33961781]; LGALS9 (IntAct/BioGRID) [PMID 28514442, 33961781]; LGALS9C (IntAct/BioGRID) [PMID 28514442, 33961781]; LMAN2L (IntAct/BioGRID) [PMID 28514442, 33961781].
TSPAN3 interacts with LMBR1L (BioGRID) [PMID 31073040]; LPAR1 (IntAct/BioGRID) [PMID 26186194, 28514442, 33961781]; LRP10 (BioGRID) [PMID 26186194]; LRRC8B (IntAct/BioGRID) [PMID 28514442, 33961781]; LTB4R2 (IntAct/BioGRID) [PMID 28298427]; MANSC1 (IntAct/BioGRID) [PMID 28514442, 33961781]; MAOB (BioGRID) [PMID 33961781]; MAP1LC3B2 (IntAct/BioGRID) [PMID 26186194, 28514442, 33961781]; MC4R (IntAct/BioGRID) [PMID 28298427]; NDFIP1 (IntAct/BioGRID) [PMID 26186194, 28514442, 33961781]; NDFIP2 (IntAct/BioGRID) [PMID 26186194, 28514442]; NOTCH3 (IntAct/BioGRID) [PMID 26186194, 28514442, 33961781]; OPRL1 (BioGRID) [PMID 33961781]; OR10H1 (BioGRID) [PMID 33961781]; PGAP4 (BioGRID) [PMID 33961781]; PI4K2A (IntAct/BioGRID) [PMID 26186194, 28514442, 33961781]; PLD2 (BioGRID) [PMID 33961781]; RAB13 (BioGRID) [PMID 33961781]; RDH14 (IntAct/BioGRID) [PMID 26186194, 28514442]; RHBDF2 (BioGRID) [PMID 33961781]; RNF13 (IntAct/BioGRID) [PMID 26186194, 28514442, 33961781]; RNF149 (IntAct/BioGRID) [PMID 26186194, 28514442, 33961781]; RXFP4 (IntAct/BioGRID) [PMID 28298427]; S1PR1 (BioGRID) [PMID 33961781]; SCAMP3 (BioGRID) [PMID 33961781].
TSPAN3 interacts with SDCBP (BioGRID) [PMID 26186194, 33961781]; SFT2D1 (BioGRID) [PMID 33961781]; SLC13A1 (BioGRID) [PMID 18407958]; SNX17 (IntAct/BioGRID) [PMID 26186194, 28514442]; SPPL2B (IntAct/BioGRID) [PMID 28514442, 33961781]; SRC (BioGRID) [PMID 33961781]; STX6 (IntAct/BioGRID) [PMID 26186194, 28514442, 33961781]; TACR1 (IntAct/BioGRID) [PMID 28514442, 33961781]; TESC (IntAct) [PMID 31413325]; TGOLN2 (BioGRID) [PMID 35696571]; TM9SF4 (BioGRID) [PMID 33961781]; TMEM171 (IntAct/BioGRID) [PMID 28514442, 33961781]; TMEM181 (BioGRID) [PMID 33961781]; TMEM30B (IntAct/BioGRID) [PMID 28514442, 33961781]; TMX1 (BioGRID) [PMID 33961781]; TNFRSF10B (IntAct/BioGRID) [PMID 26186194, 28514442, 33961781]; TNFSF18 (BioGRID) [PMID 33961781]; TP53 (BioGRID) [PMID 32807901]; TRHDE (IntAct/BioGRID) [PMID 28514442, 33961781]; TRIM32 (BioGRID) [PMID 33961781]; TRIM67 (BioGRID) [PMID 36215168]; TSPAN15 (BioGRID) [PMID 33961781]; TSPAN2 (IntAct/BioGRID) [PMID 28514442, 33961781]; UGCG (IntAct/BioGRID) [PMID 26186194, 28514442, 33961781]; VAMP7 (BioGRID) [PMID 33961781].
TSPAN3 interacts with ZDHHC20 (BioGRID) [PMID 33961781]; ZDHHC9 (IntAct/BioGRID) [PMID 26186194, 28514442, 33961781].